Organism: Homo sapiens
Source: Harmonizome dataset GeneRIF Biological Term Annotations
Set type: biological term
Association: gene-biological term associations from literature-supported statements describing functions of genes
Measurement: association by literature curation

Genes (38):
ABCG2, ANGPT1, ANGPT2, AXIN1, CALCA, CCNC, CD34, CRP, CXCL12, CXCL8, DCN, DNMT3A, EGR1, ELAVL1, ETV6, FAP, FOXP3, ITGB3, JAK2, KAT6A, MIF, MIR125B1, MIR126, MTOR, MYC,
NFKB1, NOTCH1, NOX1, PTK2, RARA, RXRG, SALL4, SPI1, TEK, THPO, TNFRSF11B, TP53, VEGFA

Gene list: hsc
A multiprotein complex that binds microtubules in a Hedgehog-dependent manner, and is required for signal transduction by members of the Hedgehog family of proteins. The core components of the complex are the serine/threonine protein kinase Fused, the kinesin motor protein Costal2 (Cos2), and a zinc finger transcription factor (Gli family members in humans, and Cubitus interruptus (Ci) in Drosophila). (Gene Ontology, GO_0035301)
